# PCDHB10

Organism: Homo sapiens
Source: Harmonizome dataset Pathway Commons Protein-Protein Interactions
Set type: interacting protein
Association: protein-protein associations from low-throughput or high-throughput protein-protein interaction data
Measurement: association by data aggregation

protocadherin beta 10. This gene is a member of the protocadherin beta gene cluster, one of three related gene clusters tandemly linked on chromosome five. The gene clusters demonstrate an unusual genomic organization similar to that of B-cell and T-cell receptor gene clusters. The beta cluster contains 16 genes and 3 pseudogenes, each encoding 6 extracellular cadherin domains and a cytoplasmic tail that deviates from others in the cadherin superfamily. The extracellular domains interact in a homophilic manner to specify differential cell-cell connections. Unlike the alpha and gamma clusters, the transcripts from these genes are made up of only one large exon, not sharing common 3' exons as expected. These neural cadherin-like cell adhesion proteins are integral plasma membrane proteins. Their specific functions are unknown but they most likely play a critical role in the establishment and function of specific cell-cell neural connections. [provided by RefSeq, Jul 2008] (NCBI Entrez Gene Database, 56126)

Genes (15):
- ATP13A2 (ATPase cation transporting 13A2)
- CSNK2A1 (casein kinase 2 alpha 1)
- CSNK2A2 (casein kinase 2 alpha 2)
- CSNK2B (casein kinase 2 beta)
- CTNND1 (catenin delta 1)
- CTNND2 (catenin delta 2)
- EGFR (epidermal growth factor receptor)
- ERBB2 (erb-b2 receptor tyrosine kinase 2)
- ERBB3 (erb-b2 receptor tyrosine kinase 3)
- ERBB4 (erb-b2 receptor tyrosine kinase 4)
- FER (FER tyrosine kinase)
- FYN (FYN proto-oncogene, Src family tyrosine kinase)
- PTPN1 (protein tyrosine phosphatase non-receptor type 1)
- SRC (SRC proto-oncogene, non-receptor tyrosine kinase)
- UBC (ubiquitin C)

Link: http://www.ncbi.nlm.nih.gov/gene/56126
